Phenotype: chemical compound accumulation: increased (O-propanoylcarnitine)
Species: Saccharomyces cerevisiae S288C
Database: Saccharomyces Genome Database phenotype annotations
Parent terms: is a chemical compound accumulation: increased

Genes whose perturbation gives this phenotype (1):
- PEX3 (Pex3p): null, classical genetics, log2 ratio of pex3/WT > 0.2 PMID:41612055
